Organism: Saccharomyces cerevisiae S288C
Source: Alliance of Genome Resources disease annotations
Evidence codes: IEA electronic annotation

Associated genes (1):
- YVC1 (Yvc1p): implicated via orthology, IEA based on TRPV1 (Hsa)

Disease: cannabis abuse
A substance abuse that involves the recurring use of cannabis despite negative consequences.
Identifier: DOID:9505
Synonyms: cannabis related disorder; cannabis use disorder; hashish abuse; marihuana abuse; marijuana abuse
Parent terms: is a substance abuse
